Set: Malignant melanoma of skin C3 MELANOMA SKIN
Species: Homo sapiens
Database: Enrichr library UK Biobank GWAS v1
Set type: genes mapped to variants associated with a trait
Resource: https://www.ukbiobank.ac.uk/tag/gwas/

Genes (17):
ANKRD11, ASIP, CBFA2T2, DEF8, ICE1, KDSR, KLHL40, MAGI1, MITF, MTAP, NCOA6, PIGU, RALY, SLC45A2, TERT, TUBB3, UQCC1
